Transcription factor: SMARCA4 (SWI/SNF related BAF chromatin remodeling complex subunit ATPase 4)
Organism: Homo sapiens
Source: TFLink, small- and large-scale evidence (part 4 of 5)

Targets, continued:
PEPD, PER1, PER2, PER3, PERM1, PERP, PES1, PET100, PET117, PEX1, PEX10, PEX11A, PEX11B, PEX11G, PEX12, PEX13, PEX14, PEX16, PEX19, PEX2, PEX26, PEX3, PEX39, PEX5, PEX5L,
PEX6, PEX7, PF4, PFAS, PFDN1, PFDN2, PFDN4, PFDN5, PFDN6, PFKFB1, PFKFB2, PFKFB3, PFKFB4, PFKL, PFKM, PFKP, PFN1, PFN2, PFN4, PGA3, PGAM1, PGAM2, PGAM5, PGAP1, PGAP2,
PGAP3, PGAP4, PGAP6, PGBD1, PGBD2, PGBD3, PGBD4, PGBD5, PGC, PGCKA1, PGD, PGF, PGGHG, PGGT1B, PGK1, PGK2, PGLS, PGLYRP2, PGLYRP3, PGLYRP4, PGM1, PGM2, PGM2L1, PGM3, PGM5,
PGP, PGPEP1, PGPEP1L, PGR, PGRMC1, PGRMC2, PGS1, PHACTR1, PHACTR2, PHACTR3, PHACTR4, PHAF1, PHAX, PHB1, PHB2, PHC1, PHC2, PHC3, PHETA1, PHETA2, PHEX, PHF1, PHF10, PHF11, PHF12,
PHF13, PHF14, PHF19, PHF2, PHF20, PHF20L1, PHF21A, PHF21B, PHF23, PHF24, PHF3, PHF5A, PHF6, PHF7, PHF8, PHGDH, PHIP, PHKA1, PHKA2, PHKB, PHKG1, PHKG2, PHLDA1, PHLDA2, PHLDA3,
PHLDB1, PHLDB2, PHLDB3, PHLPP1, PHLPP2, PHOSPHO1, PHOSPHO2, PHOX2A, PHOX2B, PHPT1, PHRF1, PHTF1, PHTF2, PHYH, PHYHD1, PHYHIP, PHYHIPL, PHYKPL, PI15, PI16, PI3, PI4K2A, PI4K2B, PI4KA, PI4KB,
PIANP, PIAS1, PIAS2, PIAS3, PIAS4, PIBF1, PICALM, PICK1, PID1, PIDD1, PIERCE1, PIERCE2, PIEZO1, PIEZO2, PIF1, PIGA, PIGB, PIGBOS1, PIGC, PIGF, PIGG, PIGH, PIGK, PIGL, PIGM,
PIGN, PIGO, PIGP, PIGQ, PIGR, PIGS, PIGT, PIGU, PIGV, PIGW, PIGX, PIGY, PIGZ, PIH1D1, PIH1D2, PIK3AP1, PIK3C2A, PIK3C2B, PIK3C2G, PIK3C3, PIK3CA, PIK3CB, PIK3CD, PIK3CG, PIK3IP1,
PIK3R1, PIK3R2, PIK3R3, PIK3R4, PIK3R5, PIK3R6, PIKFYVE, PILRA, PILRB, PIM1, PIM2, PIM3, PIMREG, PIN1, PIN4, PINK1, PINLYP, PINX1, PIP, PIP4K2A, PIP4K2B, PIP4K2C, PIP4P1, PIP4P2, PIP5K1A,
PIP5K1B, PIP5K1C, PIP5KL1, PIPOX, PIR, PIRT, PISD, PITHD1, PITPNA, PITPNB, PITPNC1, PITPNM1, PITPNM2, PITPNM3, PITRM1, PITX1, PITX2, PITX3, PIWIL1, PIWIL2, PIWIL3, PIWIL4, PJA1, PJA2, PJVK,
PKD1, PKD1L1, PKD1L2, PKD1L3, PKD2, PKD2L1, PKD2L2, PKDCC, PKDREJ, PKHD1, PKHD1L1, PKIA, PKIB, PKIG, PKLR, PKM, PKMYT1, PKN1, PKN2, PKN3, PKNOX1, PKNOX2, PKP1, PKP2, PKP3,
PKP4, PLA1A, PLA2G12A, PLA2G15, PLA2G1B, PLA2G2A, PLA2G2C, PLA2G2D, PLA2G3, PLA2G4A, PLA2G4B, PLA2G4C, PLA2G4D, PLA2G4E, PLA2G4F, PLA2G6, PLA2G7, PLA2R1, PLAA, PLAAT1, PLAAT2, PLAAT3, PLAAT4, PLAAT5, PLAC1,
PLAC8, PLAC8L1, PLAC9, PLAG1, PLAGL1, PLAGL2, PLAT, PLAU, PLAUR, PLB1, PLBD1, PLBD2, PLCB1, PLCB2, PLCB3, PLCB4, PLCD1, PLCD3, PLCD4, PLCE1, PLCG1, PLCG2, PLCH1, PLCH2, PLCL1,
PLCL2, PLCXD1, PLCXD2, PLD1, PLD2, PLD3, PLD4, PLD5, PLD6, PLEC, PLEK, PLEK2, PLEKHA1, PLEKHA2, PLEKHA3, PLEKHA4, PLEKHA5, PLEKHA6, PLEKHA7, PLEKHA8, PLEKHB1, PLEKHB2, PLEKHD1, PLEKHF1, PLEKHF2,
PLEKHG1, PLEKHG2, PLEKHG3, PLEKHG4, PLEKHG4B, PLEKHG5, PLEKHG6, PLEKHG7, PLEKHH1, PLEKHH2, PLEKHH3, PLEKHJ1, PLEKHM1, PLEKHM2, PLEKHM3, PLEKHN1, PLEKHO1, PLEKHO2, PLEKHS1, PLET1, PLG, PLGRKT, PLIN1, PLIN2, PLIN3,
PLIN4, PLIN5, PLK1, PLK2, PLK3, PLK4, PLK5, PLLP, PLN, PLOD1, PLOD2, PLOD3, PLP1, PLP2, PLPBP, PLPP1, PLPP2, PLPP3, PLPP4, PLPP5, PLPP6, PLPP7, PLPPR1, PLPPR2, PLPPR3,
PLPPR4, PLPPR5, PLRG1, PLS1, PLS3, PLSCR1, PLSCR2, PLSCR3, PLSCR4, PLSCR5, PLTP, PLVAP, PLXDC1, PLXDC2, PLXNA1, PLXNA2, PLXNA3, PLXNA4, PLXNB1, PLXNB2, PLXNB3, PLXNC1, PLXND1, PM20D2, PMAIP1,
PMCH, PMEL, PMEPA1, PMF1, PMFBP1, PMIS2, PML, PMM1, PMM2, PMP2, PMP22, PMPCA, PMPCB, PMS1, PMS2, PMVK, PNCK, PNISR, PNKD, PNKP, PNLIP, PNLIPRP3, PNMA1, PNMA2, PNMA8A,
PNMA8B, PNMA8C, PNMT, PNN, PNO1, PNOC, PNP, PNPLA1, PNPLA2, PNPLA3, PNPLA4, PNPLA5, PNPLA6, PNPLA7, PNPLA8, PNPO, PNPT1, PNRC1, PNRC2, POC1A, POC1B, POC1B-GALNT4, POC5, PODN, PODNL1,
PODXL, PODXL2, POF1B, POFUT1, POFUT2, POFUT3, POFUT4, POGK, POGLUT1, POGLUT2, POGLUT3, POGZ, POLA1, POLA2, POLB, POLD1, POLD2, POLD3, POLD4, POLDIP2, POLDIP3, POLE, POLE2, POLE3, POLE4,
POLG, POLG2, POLH, POLI, POLK, POLL, POLM, POLN, POLQ, POLR1A, POLR1B, POLR1C, POLR1D, POLR1E, POLR1F, POLR1G, POLR1H, POLR2A, POLR2B, POLR2C, POLR2D, POLR2E, POLR2F, POLR2G, POLR2H,
POLR2I, POLR2J, POLR2J2, POLR2J3, POLR2K, POLR2L, POLR2M, POLR3A, POLR3B, POLR3C, POLR3D, POLR3E, POLR3F, POLR3G, POLR3GL, POLR3H, POLR3K, POLRMT, POM121, POM121C, POM121L2, POMC, POMGNT1, POMGNT2, POMK,
POMP, POMT1, POMT2, POMZP3, PON1, PON2, POP1, POP4, POP5, POP7, POPDC1, POPDC2, POPDC3, POR, PORCN, POT1, POTEF, POU1F1, POU2AF1, POU2AF2, POU2AF3, POU2F1, POU2F2, POU2F3, POU3F1,
POU3F2, POU4F1, POU4F2, POU4F3, POU5F1, POU5F1B, POU6F1, POU6F2, PP2D1, PPA1, PPA2, PPAN, PPARA, PPARD, PPARG, PPARGC1A, PPARGC1B, PPAT, PPBP, PPCDC, PPCS, PPDPF, PPDPFL, PPEF1, PPEF2,
PPFIA1, PPFIA2, PPFIA3, PPFIA4, PPFIBP1, PPFIBP2, PPHLN1, PPIA, PPIB, PPIC, PPID, PPIE, PPIF, PPIG, PPIH, PPIL1, PPIL2, PPIL3, PPIL4, PPIL6, PPIP5K2, PPL, PPM1A, PPM1B, PPM1D,
PPM1E, PPM1F, PPM1G, PPM1H, PPM1J, PPM1K, PPM1L, PPM1M, PPM1N, PPME1, PPOX, PPP1CA, PPP1CB, PPP1CC, PPP1R10, PPP1R11, PPP1R12A, PPP1R12B, PPP1R12C, PPP1R13B, PPP1R13L, PPP1R14A, PPP1R14B, PPP1R14C, PPP1R15A,
PPP1R15B, PPP1R16A, PPP1R16B, PPP1R17, PPP1R18, PPP1R1A, PPP1R1B, PPP1R1C, PPP1R2, PPP1R21, PPP1R26, PPP1R27, PPP1R2C, PPP1R35, PPP1R36, PPP1R37, PPP1R3A, PPP1R3B, PPP1R3C, PPP1R3D, PPP1R3E, PPP1R3F, PPP1R3G, PPP1R42, PPP1R7,
PPP1R8, PPP1R9A, PPP1R9B, PPP2CA, PPP2CB, PPP2R1A, PPP2R1B, PPP2R2A, PPP2R2B, PPP2R2C, PPP2R2D, PPP2R3A, PPP2R3B, PPP2R3C, PPP2R5A, PPP2R5B, PPP2R5C, PPP2R5D, PPP2R5E, PPP3CA, PPP3CB, PPP3CC, PPP3R1, PPP4C, PPP4R1,
PPP4R2, PPP4R3A, PPP4R3B, PPP4R4, PPP5C, PPP5D1P, PPP6C, PPP6R1, PPP6R2, PPP6R3, PPRC1, PPT1, PPT2, PPTC7, PPWD1, PQBP1, PRAC1, PRAC2, PRADC1, PRAF2, PRAG1, PRAM1, PRAME, PRAP1, PRB2,
PRC1, PRCC, PRCD, PRCP, PRDM1, PRDM10, PRDM11, PRDM12, PRDM13, PRDM14, PRDM15, PRDM16, PRDM2, PRDM4, PRDM5, PRDM6, PRDM7, PRDM8, PRDM9, PRDX1, PRDX2, PRDX3, PRDX4, PRDX5, PRDX6,
PREB, PRELID1, PRELID2, PRELID3A, PRELID3B, PRELP, PREP, PREPL, PREX1, PREX2, PRF1, PRG2, PRG3, PRG4, PRH1, PRICKLE1, PRICKLE2, PRICKLE3, PRICKLE4, PRIM1, PRIM2, PRIMA1, PRIMPOL, PRKAA1, PRKAA2,
PRKAB1, PRKAB2, PRKACA, PRKACB, PRKACG, PRKAG1, PRKAG2, PRKAG3, PRKAR1A, PRKAR1B, PRKAR2A, PRKAR2B, PRKCA, PRKCB, PRKCD, PRKCE, PRKCG, PRKCH, PRKCI, PRKCQ, PRKCSH, PRKCZ, PRKD1, PRKD2, PRKD3,
PRKDC, PRKG1, PRKG2, PRKN, PRKRA, PRKRIP1, PRKX, PRLH, PRLHR, PRLR, PRM1, PRM2, PRM3, PRMT1, PRMT2, PRMT2IP, PRMT3, PRMT5, PRMT6, PRMT7, PRMT8, PRMT9, PRND, PRNP, PRNT,
PROB1, PROC, PROCA1, PROCR, PROK1, PROK2, PROKR1, PROKR2, PROM1, PROM2, PRORP, PROS1, PROSER1, PROSER2, PROSER3, PROX1, PROX2, PRP4K, PRPF18, PRPF19, PRPF3, PRPF31, PRPF38A, PRPF38B, PRPF39,
PRPF4, PRPF40A, PRPF40B, PRPF6, PRPF8, PRPH, PRPS1, PRPS2, PRPSAP1, PRPSAP2, PRR11, PRR12, PRR13, PRR14, PRR14L, PRR15, PRR15L, PRR16, PRR18, PRR19, PRR23A, PRR25, PRR29, PRR3, PRR34,
PRR35, PRR36, PRR4, PRR5, PRR5-ARHGAP8, PRR5L, PRR7, PRR9, PRRC1, PRRC2A, PRRC2B, PRRC2C, PRRG1, PRRG2, PRRG3, PRRG4, PRRT1, PRRT1B, PRRT2, PRRT3, PRRT4, PRRX1, PRRX2, PRSS12, PRSS16,
PRSS2, PRSS21, PRSS22, PRSS23, PRSS27, PRSS3, PRSS33, PRSS35, PRSS36, PRSS38, PRSS41, PRSS45P, PRSS48, PRSS50, PRSS51, PRSS53, PRSS54, PRSS55, PRSS56, PRSS57, PRSS8, PRTFDC1, PRTG, PRTN3, PRUNE1,
PRUNE2, PRX, PRXL2A, PRXL2B, PRXL2C, PSAP, PSAPL1, PSAT1, PSCA, PSD, PSD2, PSD3, PSD4, PSEN1, PSEN2, PSENEN, PSG1, PSG11, PSG2, PSG3, PSG4, PSG5, PSG6, PSG7, PSG8,
PSG9, PSIP1, PSKH1, PSKH2, PSMA1, PSMA2, PSMA3, PSMA4, PSMA5, PSMA6, PSMA7, PSMB1, PSMB10, PSMB2, PSMB3, PSMB4, PSMB5, PSMB6, PSMB7, PSMB8, PSMB9, PSMC1, PSMC2, PSMC3, PSMC3IP,
PSMC4, PSMC5, PSMC6, PSMD1, PSMD10, PSMD11, PSMD12, PSMD13, PSMD14, PSMD2, PSMD3, PSMD4, PSMD5, PSMD6, PSMD7, PSMD8, PSMD9, PSME1, PSME2, PSME3, PSME3IP1, PSME4, PSMF1, PSMG1, PSMG2,
PSMG3, PSMG4, PSORS1C1, PSORS1C2, PSPC1, PSPH, PSPN, PSRC1, PSTK, PSTPIP1, PSTPIP2, PTAFR, PTAR1, PTBP1, PTBP2, PTBP3, PTCD1, PTCD2, PTCD3, PTCH1, PTCH2, PTCHD1, PTCHD4, PTDSS1, PTDSS2,
PTEN, PTER, PTF1A, PTGDR, PTGDR2, PTGDS, PTGER1, PTGER2, PTGER3, PTGER4, PTGES, PTGES2, PTGES3, PTGES3L, PTGFR, PTGFRN, PTGIR, PTGIS, PTGR1, PTGR2, PTGR3, PTGS1, PTGS2, PTH1R, PTH2,
PTH2R, PTHLH, PTK2, PTK2B, PTK6, PTK7, PTMA, PTMS, PTOV1, PTP4A1, PTP4A2, PTP4A3, PTPA, PTPDC1, PTPMT1, PTPN1, PTPN11, PTPN12, PTPN13, PTPN14, PTPN18, PTPN2, PTPN20, PTPN21, PTPN22,
PTPN23, PTPN3, PTPN4, PTPN5, PTPN6, PTPN7, PTPN9, PTPRA, PTPRB, PTPRC, PTPRCAP, PTPRD, PTPRE, PTPRF, PTPRG, PTPRH, PTPRJ, PTPRK, PTPRM, PTPRN, PTPRN2, PTPRO, PTPRQ, PTPRR, PTPRS,
PTPRT, PTPRU, PTPRZ1, PTRH1, PTRH2, PTRHD1, PTS, PTTG1, PTTG1IP, PTX3, PUDP, PUF60, PUM1, PUM2, PUM3, PURA, PURB, PURG, PUS1, PUS10, PUS3, PUS7, PUS7L, PUSL1, PVALB,
PVALEF, PVR, PVRIG, PWP1, PWP2, PWWP2A, PWWP2B, PWWP3A, PXDC1, PXDN, PXDNL, PXK, PXMP2, PXMP4, PXN, PXT1, PXYLP1, PYCARD, PYCR1, PYCR2, PYCR3, PYDC1, PYDC2, PYGB, PYGL,
PYGM, PYGO1, PYGO2, PYHIN1, PYM1, PYROXD1, PYROXD2, PYURF, PYY, QARS1, QDPR, QKI, QNG1, QPCT, QPCTL, QPRT, QRFP, QRFPR, QRICH1, QRICH2, QRSL1, QSER1, QSOX1, QSOX2, QTGAL,
QTMAN, QTRT1, QTRT2, R3HCC1, R3HCC1L, R3HDM1, R3HDM2, R3HDM4, RAB10, RAB11A, RAB11B, RAB11FIP1, RAB11FIP2, RAB11FIP3, RAB11FIP4, RAB11FIP5, RAB12, RAB13, RAB14, RAB15, RAB17, RAB18, RAB19, RAB1A, RAB1B,
RAB20, RAB21, RAB22A, RAB23, RAB24, RAB26, RAB27A, RAB27B, RAB28, RAB29, RAB2A, RAB2B, RAB30, RAB31, RAB32, RAB33A, RAB33B, RAB34, RAB35, RAB36, RAB37, RAB38, RAB39A, RAB39B, RAB3A,
RAB3B, RAB3C, RAB3D, RAB3GAP1, RAB3GAP2, RAB3IL1, RAB3IP, RAB40A, RAB40B, RAB40C, RAB42, RAB43, RAB44, RAB4A, RAB4B, RAB5A, RAB5B, RAB5C, RAB5IF, RAB6A, RAB6B, RAB6C, RAB6D, RAB7A, RAB7B,
RAB8A, RAB8B, RAB9A, RAB9B, RABAC1, RABEP1, RABEP2, RABEPK, RABGAP1, RABGAP1L, RABGEF1, RABGGTA, RABGGTB, RABIF, RABL2A, RABL2B, RABL3, RABL6, RAC1, RAC2, RAC3, RACGAP1, RACK1, RAD1, RAD17,
RAD18, RAD21, RAD21L1, RAD23A, RAD23B, RAD50, RAD51, RAD51AP1, RAD51AP2, RAD51B, RAD51C, RAD51D, RAD52, RAD54B, RAD54L, RAD54L2, RAD9A, RAD9B, RADIL, RADX, RAE1, RAET1E, RAET1G, RAET1L, RAF1,
RAG1, RAG2, RAI1, RAI14, RAI2, RALA, RALB, RALBP1, RALGAPA1, RALGAPA2, RALGAPB, RALGDS, RALGPS1, RALGPS2, RALY, RALYL, RAMAC, RAMP1, RAMP2, RAMP3, RAN, RANBP1, RANBP10, RANBP17, RANBP2,
RANBP3, RANBP3L, RANBP6, RANBP9, RANGAP1, RANGRF, RAP1A, RAP1B, RAP1GAP, RAP1GAP2, RAP1GDS1, RAP2A, RAP2B, RAP2C, RAPGEF1, RAPGEF2, RAPGEF3, RAPGEF4, RAPGEF5, RAPGEF6, RAPGEFL1, RAPH1, RARA, RARB, RARG,
RARRES1, RARRES2, RARS1, RARS2, RASA1, RASA2, RASA3, RASA4, RASA4B, RASAL1, RASAL2, RASAL3, RASD1, RASD2, RASEF, RASGEF1A, RASGEF1B, RASGEF1C, RASGRF1, RASGRF2, RASGRP1, RASGRP2, RASGRP3, RASGRP4, RASIP1,
RASL10A, RASL10B, RASL11A, RASL11B, RASL12, RASSF1, RASSF10, RASSF2, RASSF3, RASSF4, RASSF5, RASSF6, RASSF7, RASSF8, RASSF9, RAVER1, RAVER2, RAX, RAX2, RB1, RB1CC1, RBAK, RBAK-RBAKDN, RBBP4, RBBP5,
RBBP6, RBBP7, RBBP8, RBBP8NL, RBBP9, RBCK1, RBFA, RBFOX1, RBFOX2, RBFOX3, RBIS, RBKS, RBL1, RBL2, RBM10, RBM11, RBM12, RBM12B, RBM14, RBM15, RBM15B, RBM17, RBM18, RBM19, RBM20,
RBM22, RBM23, RBM24, RBM25, RBM26, RBM27, RBM28, RBM3, RBM33, RBM34, RBM38, RBM39, RBM4, RBM41, RBM42, RBM43, RBM44, RBM45, RBM46, RBM47, RBM48, RBM4B, RBM5, RBM6, RBM7,
RBM8A, RBMS1, RBMS2, RBMS3, RBMX, RBMX2, RBMXL1, RBMXL2, RBP1, RBP2, RBP4, RBP5, RBP7, RBPJ, RBPJL, RBPMS, RBPMS2, RBSN, RBX1, RC3H1, RC3H2, RCAN1, RCAN2, RCAN3, RCBTB1,
RCBTB2, RCC1, RCC1L, RCC2, RCCD1, RCE1, RCHY1, RCL1, RCN1, RCN2, RCN3, RCOR1, RCOR2, RCOR3, RCSD1, RCVRN, RD3, RD3L, RDH10, RDH11, RDH12, RDH13, RDH14, RDH5, RDH8,
RDM1, RDX, REC8, RECK, RECQL, RECQL4, RECQL5, REDIC1, REEP1, REEP2, REEP3, REEP4, REEP5, REEP6, REG1A, REG1B, REG3G, REG4, REL, RELA, RELB, RELCH, RELL1, RELL2, RELN,
RELT, REM1, REM2, REN, RENBP, REP15, REPIN1, REPS1, REPS2, RER1, RERE, RERG, RERGL, RESF1, RESP18, REST, RET, RETREG1, RETREG2, RETREG3, RETSAT, REV1, REV3L, REX1BD, REXO1,
REXO2, REXO4, REXO5, RFC1, RFC2, RFC3, RFC4, RFC5, RFESD, RFFL, RFK, RFLNA, RFLNB, RFNG, RFPL2, RFPL3S, RFPL4B, RFT1, RFTN1, RFTN2, RFWD3, RFX1, RFX2, RFX3, RFX4,
RFX5, RFX6, RFX7, RFX8, RFXANK, RFXAP, RGCC, RGL1, RGL2, RGL3, RGL4, RGMA, RGMB, RGN, RGP1, RGPD3, RGPD4, RGPD8, RGR, RGS1, RGS10, RGS11, RGS12, RGS13, RGS14,
RGS16, RGS17, RGS18, RGS19, RGS2, RGS20, RGS21, RGS22, RGS3, RGS4, RGS5, RGS6, RGS7, RGS7BP, RGS8, RGS9, RGS9BP, RGSL1, RHAG, RHBDD1, RHBDD2, RHBDD3, RHBDF1, RHBDF2, RHBDL1,
RHBDL2, RHBDL3, RHBG, RHCE, RHCG, RHD, RHEB, RHEBL1, RHEX, RHNO1, RHOA, RHOB, RHOBTB1, RHOBTB2, RHOBTB3, RHOC, RHOD, RHOF, RHOG, RHOH, RHOJ, RHOQ, RHOT1, RHOT2, RHOU,
RHOV, RHPN1, RHPN2, RIBC1, RIBC2, RIC1, RIC3, RIC8A, RIC8B, RICTOR, RIDA, RIF1, RIGI, RIIAD1, RILP, RILPL1, RILPL2, RIMBP3, RIMKLA, RIMKLB, RIMOC1, RIMS1, RIMS2, RIMS3, RIMS4,
RIN1, RIN2, RIN3, RING1, RINL, RINT1, RIOK1, RIOK2, RIOK3, RIOX1, RIOX2, RIPK1, RIPK2, RIPK3, RIPK4, RIPOR1, RIPOR2, RIPOR3, RIPPLY1, RIPPLY2, RIPPLY3, RIT1, RITA1, RLBP1, RLF,
RLIG1, RLIM, RLN1, RLN3, RMC1, RMDN1, RMDN2, RMDN3, RMI1, RMI2, RMND1, RMND5A, RMND5B, RMP64, RNASE1, RNASE10, RNASE11, RNASE12, RNASE13, RNASE2, RNASE3, RNASE4, RNASE6, RNASE7, RNASE9,
RNASEH1, RNASEH2A, RNASEH2B, RNASEH2C, RNASEK, RNASEK-C17orf49, RNASEL, RNASET2, RND1, RND2, RND3, RNF10, RNF103, RNF11, RNF111, RNF112, RNF113A, RNF114, RNF115, RNF121, RNF122, RNF123, RNF125, RNF126, RNF128,
RNF13, RNF130, RNF135, RNF138, RNF139, RNF14, RNF141, RNF144A, RNF144B, RNF145, RNF146, RNF149, RNF150, RNF151, RNF152, RNF157, RNF166, RNF167, RNF168, RNF169, RNF17, RNF170, RNF175, RNF180, RNF181,
RNF182, RNF183, RNF185, RNF187, RNF19A, RNF19B, RNF2, RNF20, RNF207, RNF208, RNF212, RNF212B, RNF213, RNF214, RNF215, RNF216, RNF217, RNF220, RNF222, RNF223, RNF224, RNF225, RNF227, RNF24, RNF25,
RNF26, RNF31, RNF32, RNF34, RNF38, RNF39, RNF4, RNF40, RNF41, RNF43, RNF44, RNF5, RNF6, RNF7, RNF8, RNFT1, RNFT2, RNGTT, RNH1, RNLS, RNMT, RNPC3, RNPEP, RNPEPL1, RNPS1,
RO60, ROBO1, ROBO2, ROBO3, ROBO4, ROCK1, ROCK2, ROGDI, ROM1, ROMO1, ROPN1B, ROPN1L, ROR1, ROR2, RORA, RORB, RORC, ROS1, RP1, RP1L1, RP2, RP9, RPA1, RPA2, RPA3,
RPAIN, RPAP1, RPAP2, RPAP3, RPE, RPE65, RPEL1, RPF1, RPF2, RPGR, RPGRIP1, RPGRIP1L, RPH3A, RPH3AL, RPIA, RPL10, RPL10A, RPL10L, RPL11, RPL12, RPL13, RPL13A, RPL14, RPL15, RPL17,
RPL17-C18orf32, RPL18, RPL18A, RPL19, RPL21, RPL22, RPL22L1, RPL23, RPL23A, RPL24, RPL26, RPL26L1, RPL27, RPL27A, RPL28, RPL29, RPL3, RPL30, RPL31, RPL32, RPL34, RPL35, RPL35A, RPL36, RPL36A,
RPL36A-HNRNPH2, RPL36AL, RPL37, RPL37A, RPL38, RPL39, RPL39L, RPL3L, RPL4, RPL41, RPL5, RPL6, RPL7, RPL7A, RPL7L1, RPL8, RPL9, RPLP0, RPLP1, RPLP2, RPN1, RPN2, RPP14, RPP21, RPP25,
RPP25L, RPP30, RPP38, RPP40, RPRD1A, RPRD1B, RPRD2, RPRM, RPRML, RPS10, RPS10-NUDT3, RPS11, RPS12, RPS13, RPS14, RPS15, RPS15A, RPS16, RPS17, RPS18, RPS19, RPS19BP1, RPS2, RPS20, RPS21,
RPS23, RPS24, RPS25, RPS26, RPS27, RPS27A, RPS27L, RPS28, RPS29, RPS3, RPS3A, RPS4X, RPS4Y1, RPS5, RPS6, RPS6KA1, RPS6KA2, RPS6KA3, RPS6KA4, RPS6KA5, RPS6KA6, RPS6KB1, RPS6KB2, RPS6KC1, RPS6KL1,
RPS7, RPS8, RPS9, RPSA, RPTN, RPTOR, RPUSD1, RPUSD2, RPUSD3, RPUSD4, RRAD, RRAGA, RRAGB, RRAGC, RRAGD, RRAS, RRAS2, RRBP1, RREB1, RRH, RRM1, RRM2, RRM2B, RRN3, RRP1,
RRP12, RRP15, RRP1B, RRP36, RRP7A, RRP8, RRP9, RRS1, RSAD1, RSAD2, RSBN1, RSBN1L, RSF1, RSL1D1, RSL24D1, RSPH1, RSPH14, RSPH3, RSPH4A, RSPH6A, RSPH9, RSPO1, RSPO2, RSPO3, RSPO4,
RSPRY1, RSRC1, RSRC2, RSRP1, RSU1, RTBDN, RTCA, RTCB, RTEL1, RTEL1-TNFRSF6B, RTF1, RTF2, RTKN, RTKN2, RTL1, RTL10, RTL3, RTL5, RTL6, RTL8A, RTL8B, RTL8C, RTL9, RTN1, RTN2,
RTN3, RTN4, RTN4IP1, RTN4R, RTN4RL1, RTN4RL2, RTP2, RTP3, RTP4, RTP5, RTRAF, RTTN, RUBCN, RUBCNL, RUFY1, RUFY2, RUFY3, RUFY4, RUMY1, RUMY2, RUMY4, RUNDC1, RUNDC3A, RUNDC3B, RUNX1,
RUNX1T1, RUNX2, RUNX3, RUSC1, RUSC2, RUSF1, RUVBL1, RUVBL2, RWDD1, RWDD2A, RWDD2B, RWDD3, RWDD4, RXFP1, RXFP2, RXFP3, RXFP4, RXRA, RXRB, RXRG, RXYLT1, RYBP, RYK, RYR1, RYR2,
RYR3, S100A1, S100A10, S100A11, S100A12, S100A13, S100A14, S100A16, S100A2, S100A3, S100A4, S100A5, S100A6, S100A7A, S100A8, S100A9, S100B, S100P, S100PBP, S100Z, S1PR1, S1PR2, S1PR3, S1PR4, S1PR5,
SAA1, SAAL1, SAC3D1, SACK1A, SACK1B, SACK1D, SACK1E, SACK1F, SACK1G, SACK1H, SACM1L, SACS, SAE1, SAFB, SAFB2, SAG, SAGE1, SALL1, SALL2, SALL3, SALL4, SAMD10, SAMD11, SAMD12, SAMD13,
SAMD14, SAMD15, SAMD3, SAMD4A, SAMD4B, SAMD5, SAMD7, SAMD8, SAMD9, SAMD9L, SAMHD1, SAMM50, SAMSN1, SAMTOR, SANBR, SAP130, SAP18, SAP25, SAP30, SAP30BP, SAP30L, SAPCD1, SAPCD2, SAR1A, SAR1B,
SARAF, SARDH, SARM1, SARNP, SARS1, SARS2, SART1, SART3, SASH1, SASH3, SASS6, SAT1, SAT2, SATB1, SATB2, SATL1, SAV1, SAXO1, SAXO2, SAXO4, SAXO5, SAXO6, SAYSD1, SBDS, SBF1,
SBF2, SBK1, SBK2, SBK3, SBNO1, SBNO2, SBSN, SBSPON, SC5D, SCAF1, SCAF11, SCAF4, SCAF8, SCAI, SCAMP1, SCAMP2, SCAMP3, SCAMP4, SCAMP5, SCAND1, SCAND3, SCAP, SCAPER, SCARA3, SCARA5,
SCARB1, SCARB2, SCARF1, SCARF2, SCCPDH, SCD, SCD5, SCEL, SCFD1, SCFD2, SCG2, SCG3, SCG5, SCGB1A1, SCGB1C1, SCGB1C2, SCGB1D1, SCGB1D2, SCGB1D4, SCGB2A1, SCGB2B2, SCGB3A1, SCGN, SCHIP1, SCIMP,
SCIN, SCLT1, SCLY, SCMH1, SCML1, SCML2, SCML4, SCN10A, SCN11A, SCN1A, SCN1B, SCN2A, SCN2B, SCN3A, SCN3B, SCN4A, SCN4B, SCN5A, SCN7A, SCN8A, SCN9A, SCNM1, SCNN1A, SCNN1B, SCNN1D,
SCNN1G, SCO1, SCO2, SCOC, SCP2, SCPEP1, SCRG1, SCRIB, SCRN1, SCRN2, SCRN3, SCRT1, SCRT2, SCT, SCTR, SCUBE1, SCUBE2, SCUBE3, SCX, SCYGR10, SCYL1, SCYL2, SCYL3, SDAD1, SDC1,
SDC2, SDC3, SDC4, SDCBP, SDCBP2, SDCCAG8, SDE2, SDF2, SDF2L1, SDF4, SDHA, SDHAF1, SDHAF2, SDHAF3, SDHAF4, SDHB, SDHC, SDHD, SDK1, SDK2, SDR16C5, SDR39U1, SDR42E1, SDR42E2, SDR9C7,
SDS, SDSL, SEC11A, SEC11C, SEC13, SEC14L1, SEC14L2, SEC14L3, SEC14L4, SEC14L5, SEC14L6, SEC16A, SEC16B, SEC22A, SEC22B, SEC22C, SEC23A, SEC23B, SEC23IP, SEC24A, SEC24B, SEC24C, SEC24D, SEC31A, SEC31B,
SEC61A1, SEC61A2, SEC61B, SEC61G, SEC62, SEC63, SECISBP2, SECISBP2L, SECTM1, SEH1L, SEL1L, SEL1L2, SEL1L3, SELE, SELENBP1, SELENOF, SELENOH, SELENOI, SELENOK, SELENOM, SELENON, SELENOO, SELENOP, SELENOS, SELENOT,
SELENOV, SELENOW, SELL, SELP, SELPLG, SEM1, SEMA3A, SEMA3B, SEMA3C, SEMA3D, SEMA3E, SEMA3F, SEMA3G, SEMA4A, SEMA4B, SEMA4C, SEMA4D, SEMA4F, SEMA4G, SEMA5A, SEMA5B, SEMA6A, SEMA6B, SEMA6C, SEMA6D,
SEMA7A, SEMG1, SENP1, SENP2, SENP3, SENP3-EIF4A1, SENP5, SENP6, SENP7, SENP8, SEPHS1, SEPHS2, SEPSECS, SEPTIN1, SEPTIN10, SEPTIN11, SEPTIN12, SEPTIN2, SEPTIN3, SEPTIN4, SEPTIN5, SEPTIN6, SEPTIN7, SEPTIN8, SEPTIN9,
SERAC1, SERBP1, SERF2, SERGEF, SERHL2, SERINC1, SERINC2, SERINC3, SERINC4, SERINC5, SERP1, SERP2, SERPINA1, SERPINA10, SERPINA6, SERPINB1, SERPINB10, SERPINB2, SERPINB5, SERPINB6, SERPINB7, SERPINB8, SERPINB9, SERPINC1, SERPIND1,
SERPINE1, SERPINE2, SERPINE3, SERPINF1, SERPINF2, SERPING1, SERPINH1, SERPINI1, SERTAD1, SERTAD2, SERTAD3, SERTAD4, SERTM1, SERTM2, SESN1, SESN2, SESN3, SESTD1, SET, SETBP1, SETD1A, SETD1B, SETD2, SETD3, SETD4,
SETD5, SETD6, SETD7, SETD9, SETDB1, SETDB2, SETMAR, SETX, SEZ6, SEZ6L, SEZ6L2, SF1, SF3A1, SF3A2, SF3A3, SF3B1, SF3B2, SF3B3, SF3B4, SF3B5, SF3B6, SFI1, SFMBT1, SFMBT2, SFN,
SFPQ, SFR1, SFRP1, SFRP2, SFRP4, SFRP5, SFSWAP, SFT2D1, SFT2D2, SFT2D3, SFTA2, SFTA3, SFTPA2, SFTPB, SFTPC, SFTPD, SFXN1, SFXN2, SFXN3, SFXN4, SFXN5, SGCA, SGCB, SGCD, SGCE,
SGCG, SGCZ, SGF29, SGIP1, SGK1, SGK2, SGK3, SGMS1, SGMS2, SGO1, SGO2, SGPL1, SGPP1, SGPP2, SGSH, SGSM1, SGSM2, SGSM3, SGTA, SGTB, SH2B1, SH2B2, SH2B3, SH2D1A, SH2D1B,
SH2D2A, SH2D3A, SH2D3C, SH2D4A, SH2D4B, SH2D5, SH2D6, SH2D7, SH3BGR, SH3BGRL, SH3BGRL2, SH3BGRL3, SH3BP1, SH3BP2, SH3BP4, SH3BP5, SH3BP5L, SH3D19, SH3GL1, SH3GL2, SH3GL3, SH3GLB1, SH3GLB2, SH3KBP1, SH3PXD2A,
SH3PXD2B, SH3RF1, SH3RF2, SH3RF3, SH3TC1, SH3TC2, SH3YL1, SHANK1, SHANK2, SHANK3, SHARPIN, SHB, SHBG, SHC1, SHC2, SHC3, SHC4, SHCBP1, SHCBP1L, SHD, SHE, SHF, SHFL, SHH, SHISA2,
SHISA3, SHISA4, SHISA5, SHISA7, SHISA8, SHISA9, SHISAL2A, SHISAL2B, SHKBP1, SHLD1, SHLD2, SHLD3, SHMT1, SHMT2, SHOC1, SHOC2, SHOX, SHOX2, SHPK, SHPRH, SHQ1, SHROOM1, SHROOM2, SHROOM3, SHROOM4,
SHTN1, SIAE, SIAH1, SIAH2, SIAH3, SIDT1, SIDT2, SIGIRR, SIGLEC1, SIGLEC10, SIGLEC11, SIGLEC12, SIGLEC14, SIGLEC15, SIGLEC5, SIGLEC6, SIGLEC7, SIGLEC8, SIGLEC9, SIGLECL1, SIGMAR1, SIK1, SIK2, SIK3, SIKE1,
SIL1, SIM1, SIM2, SIMC1, SIN3A, SIN3B, SINHCAF, SIPA1, SIPA1L1, SIPA1L2, SIPA1L3, SIRAL1, SIRAL2, SIRPA, SIRPB1, SIRPB2, SIRPG, SIRT1, SIRT2, SIRT3, SIRT4, SIRT5, SIRT6, SIRT7, SIT1,
SIVA1, SIX1, SIX2, SIX3, SIX4, SIX5, SIX6, SKA1, SKA2, SKA3, SKAP1, SKAP2, SKI, SKIC2, SKIC3, SKIC8, SKIDA1, SKIL, SKOR1, SKOR2, SKP1, SKP2, SLA, SLA2, SLAIN1,
SLAIN2, SLAMF1, SLAMF6, SLAMF7, SLAMF8, SLAMF9, SLBP, SLC10A1, SLC10A2, SLC10A3, SLC10A4, SLC10A5, SLC10A6, SLC10A7, SLC11A1, SLC11A2, SLC12A1, SLC12A2, SLC12A3, SLC12A4, SLC12A5, SLC12A6, SLC12A7, SLC12A8, SLC12A9,
SLC13A3, SLC13A4, SLC13A5, SLC14A1, SLC14A2, SLC15A1, SLC15A2, SLC15A3, SLC15A4, SLC15A5, SLC16A1, SLC16A10, SLC16A11, SLC16A12, SLC16A13, SLC16A14, SLC16A2, SLC16A3, SLC16A4, SLC16A5, SLC16A6, SLC16A7, SLC16A8, SLC16A9, SLC17A1,
SLC17A2, SLC17A3, SLC17A5, SLC17A6, SLC17A7, SLC17A8, SLC17A9, SLC18A1, SLC18A2, SLC18A3, SLC18B1, SLC19A1, SLC19A2, SLC19A3, SLC1A1, SLC1A2, SLC1A3, SLC1A4, SLC1A5, SLC1A6, SLC20A1, SLC20A2, SLC22A1, SLC22A10, SLC22A11,
SLC22A12, SLC22A13, SLC22A14, SLC22A15, SLC22A16, SLC22A17, SLC22A2, SLC22A23, SLC22A3, SLC22A31, SLC22A4, SLC22A5, SLC22A7, SLC22A8, SLC23A1, SLC23A2, SLC23A3, SLC24A1, SLC24A2, SLC24A3, SLC24A4, SLC24A5, SLC25A1, SLC25A10, SLC25A11,
SLC25A12, SLC25A13, SLC25A14, SLC25A15, SLC25A16, SLC25A17, SLC25A18, SLC25A19, SLC25A20, SLC25A21, SLC25A22, SLC25A23, SLC25A24, SLC25A25, SLC25A26, SLC25A27, SLC25A28, SLC25A29, SLC25A3, SLC25A30, SLC25A31, SLC25A32, SLC25A33, SLC25A34, SLC25A35,
SLC25A36, SLC25A37, SLC25A38, SLC25A39, SLC25A4, SLC25A40, SLC25A41, SLC25A42, SLC25A43, SLC25A44, SLC25A45, SLC25A46, SLC25A47, SLC25A48, SLC25A5, SLC25A51, SLC25A53, SLC25A6, SLC26A1, SLC26A10P, SLC26A11, SLC26A2, SLC26A3, SLC26A4, SLC26A5,
SLC26A6, SLC26A7, SLC26A8, SLC26A9, SLC27A1, SLC27A2, SLC27A3, SLC27A4, SLC27A5, SLC27A6, SLC28A1, SLC28A3, SLC29A1, SLC29A2, SLC29A3, SLC29A4, SLC2A1, SLC2A10, SLC2A11, SLC2A12, SLC2A13, SLC2A14, SLC2A2, SLC2A3, SLC2A4,
SLC2A4RG, SLC2A5, SLC2A6, SLC2A8, SLC2A9, SLC30A1, SLC30A10, SLC30A2, SLC30A3, SLC30A4, SLC30A5, SLC30A6, SLC30A7, SLC30A9, SLC31A1, SLC31A2, SLC32A1, SLC33A1, SLC33A2, SLC34A1, SLC34A2, SLC34A3, SLC35A1, SLC35A2, SLC35A3,
SLC35A4, SLC35A5, SLC35B1, SLC35B2, SLC35B3, SLC35B4, SLC35C1, SLC35D1, SLC35D2, SLC35D3, SLC35D4, SLC35E1, SLC35E2A, SLC35E2B, SLC35E3, SLC35E4, SLC35F1, SLC35F2, SLC35F3, SLC35F4, SLC35F5, SLC35F6, SLC35G1, SLC35G2, SLC35G3,
SLC35G5, SLC35G6, SLC35H1, SLC36A1, SLC36A3, SLC36A4, SLC37A1, SLC37A2, SLC37A3, SLC38A1, SLC38A10, SLC38A11, SLC38A12, SLC38A2, SLC38A3, SLC38A4, SLC38A5, SLC38A6, SLC38A7, SLC38A8, SLC38A9, SLC39A1, SLC39A10, SLC39A11, SLC39A12,
SLC39A13, SLC39A14, SLC39A2, SLC39A3, SLC39A4, SLC39A5, SLC39A6, SLC39A7, SLC39A8, SLC39A9, SLC3A1, SLC3A2, SLC40A1, SLC41A1, SLC41A2, SLC41A3, SLC43A1, SLC43A2, SLC43A3, SLC44A1, SLC44A2, SLC44A3, SLC44A4, SLC44A5, SLC45A1,
SLC45A2, SLC45A3, SLC45A4, SLC46A1, SLC46A2, SLC46A3, SLC47A1, SLC47A2, SLC48A1, SLC49A3, SLC49A4, SLC4A1, SLC4A10, SLC4A11, SLC4A1AP, SLC4A2, SLC4A3, SLC4A4, SLC4A5, SLC4A7, SLC4A8, SLC4A9, SLC50A1, SLC51A, SLC51B,
SLC52A1, SLC52A2, SLC52A3, SLC5A1, SLC5A10, SLC5A11, SLC5A2, SLC5A3, SLC5A4, SLC5A5, SLC5A6, SLC5A9, SLC60A1, SLC60A2, SLC61A1, SLC66A1, SLC66A1LP, SLC66A2, SLC66A3, SLC67A1, SLC67A1-AS, SLC67A2, SLC68A1, SLC6A1, SLC6A11,
SLC6A12, SLC6A13, SLC6A15, SLC6A16, SLC6A17, SLC6A19, SLC6A2, SLC6A20, SLC6A3, SLC6A4, SLC6A5, SLC6A6, SLC6A7, SLC6A8, SLC6A9, SLC71A1, SLC71A2, SLC71A3P, SLC75A1, SLC7A1, SLC7A10, SLC7A11, SLC7A13, SLC7A2, SLC7A4,
SLC7A5, SLC7A6, SLC7A6OS, SLC7A7, SLC7A8, SLC8A1, SLC8A2, SLC8A3, SLC8B1, SLC9A1, SLC9A2, SLC9A3, SLC9A4, SLC9A5, SLC9A6, SLC9A7, SLC9A8, SLC9A9, SLC9B1, SLC9B2, SLC9C1, SLC9C2, SLC9D1, SLCO1A2, SLCO1B3,
SLCO1C1, SLCO2A1, SLCO2B1, SLCO3A1, SLCO4A1, SLCO4C1, SLCO5A1, SLCO6A1, SLF1, SLF2, SLFN11, SLFN12, SLFN12L, SLFN13, SLFN14, SLFN5, SLFNL1, SLIRP, SLIRP-OT1, SLIT1, SLIT2, SLIT3, SLITRK1, SLITRK2, SLITRK3,
SLITRK4, SLITRK5, SLITRK6, SLK, SLMAP, SLN, SLPI, SLTM, SLU7, SLURP2, SLX4, SLX4IP, SLX9, SMAD1, SMAD2, SMAD3, SMAD4, SMAD5, SMAD6, SMAD7, SMAD9, SMAGP, SMAP1, SMAP2, SMARCA1,
SMARCA2, SMARCA4, SMARCA5, SMARCAD1, SMARCAL1, SMARCB1, SMARCC1, SMARCC2, SMARCD1, SMARCD2, SMARCD3, SMARCE1, SMC1A, SMC1B, SMC2, SMC3, SMC4, SMC5, SMC6, SMCHD1, SMCO1, SMCO2, SMCO3, SMCO4, SMCR8,
SMDT1, SMG1, SMG5, SMG6, SMG7, SMG8, SMG9, SMIM1, SMIM10, SMIM10L1, SMIM10L2A, SMIM10L2B, SMIM11, SMIM11B, SMIM12, SMIM13, SMIM14, SMIM15, SMIM19, SMIM2, SMIM20, SMIM22, SMIM23, SMIM24, SMIM26,
SMIM29, SMIM3, SMIM30, SMIM31, SMIM32, SMIM33, SMIM35, SMIM36, SMIM38, SMIM39, SMIM43, SMIM5, SMIM7, SMIM8, SMIM9, SMKR1, SMN1, SMNDC1, SMO, SMOC1, SMOC2, SMOX, SMPD1, SMPD2, SMPD3,
SMPD4, SMPDL3A, SMPDL3B, SMS, SMTN, SMTNL2, SMU1, SMUG1, SMURF1, SMURF2, SMYD1, SMYD2, SMYD3, SMYD4, SMYD5, SNAI1, SNAI2, SNAI3, SNAP23, SNAP25, SNAP29, SNAP47, SNAP91, SNAPC1, SNAPC2,
SNAPC3, SNAPC4, SNAPC5, SNAPIN, SNCA, SNCAIP, SNCB, SNCG, SND1, SNED1, SNF8, SNIP1, SNN, SNORC, SNPH, SNRK, SNRNP200, SNRNP25, SNRNP27, SNRNP35, SNRNP40, SNRNP48, SNRNP70, SNRPA, SNRPA1,
SNRPB, SNRPB2, SNRPC, SNRPD1, SNRPD2, SNRPD3, SNRPE, SNRPF, SNRPG, SNRPN, SNTA1, SNTB1, SNTB2, SNTG1, SNTG2, SNU13, SNUPN, SNURF, SNW1, SNX1, SNX10, SNX11, SNX12, SNX13, SNX14,
SNX15, SNX16, SNX17, SNX18, SNX19, SNX2, SNX20, SNX21, SNX22, SNX24, SNX25, SNX27, SNX29, SNX3, SNX30, SNX31, SNX32, SNX33, SNX4, SNX5, SNX6, SNX7, SNX8, SNX9, SOAT1,
SOAT2, SOBP, SOCS1, SOCS2, SOCS3, SOCS4, SOCS5, SOCS6, SOCS7, SOD1, SOD2, SOD3, SOHLH1, SOHLH2, SON, SORBS1, SORBS2, SORBS3, SORCS1, SORCS2, SORCS3, SORD, SORL1, SORT1, SOS1,
SOS2, SOST, SOSTDC1, SOWAHA, SOWAHB, SOWAHC, SOWAHD, SOX1, SOX11, SOX12, SOX13, SOX14, SOX15, SOX17, SOX18, SOX2, SOX21, SOX3, SOX30, SOX4, SOX5, SOX6, SOX7, SOX8, SOX9,
SP1, SP100, SP110, SP140L, SP2, SP3, SP4, SP5, SP6, SP7, SP8, SP9, SPA17, SPAAR, SPACA1, SPACA3, SPACA5, SPACA6, SPACA9, SPAG1, SPAG16, SPAG17, SPAG4, SPAG5, SPAG6,
SPAG7, SPAG8, SPAG9, SPARC, SPARCL1, SPART, SPAST, SPATA1, SPATA12, SPATA13, SPATA16, SPATA17, SPATA18, SPATA2, SPATA20, SPATA24, SPATA2L, SPATA3, SPATA31E1, SPATA31F3, SPATA31G1, SPATA31H1, SPATA32, SPATA33, SPATA4,
SPATA6, SPATA6L, SPATA7, SPATA9, SPATC1, SPATC1L, SPATS1, SPATS2, SPATS2L, SPC24, SPC25, SPCS1, SPCS2, SPCS3, SPDEF, SPDL1, SPDYA, SPDYC, SPDYE4, SPECC1, SPECC1L, SPEF1, SPEF2, SPEG, SPEM1,
SPEM3, SPEN, SPESP1, SPG11, SPG21, SPG7, SPHK1, SPHK2, SPHKAP, SPI1, SPIB, SPIC, SPICE1, SPIDR, SPIN1, SPIN2B, SPIN3, SPIN4, SPINDOC, SPINK1, SPINK13, SPINK14, SPINK2, SPINK4, SPINK5
